# ADP-ribosylserine-[protein] hydrolase activity

Organism: Gallus gallus
Source: Gene Ontology annotations
Aspect: molecular function
Evidence codes: IBA biological aspect of ancestor; IEA electronic annotation; ISS sequence or structural similarity

Catalysis of the reaction: O-(ADP-D-ribosyl)-L-seryl-[protein] + H2O = ADP-D-ribose + L-seryl-[protein].

Genes annotated directly (1):
- ADPRHL2 (ADP-ribosylhydrolase like 2): enables, IBA; IEA; ISS

Identifier: GO:0140292
Synonyms: ADP-ribosylserine hydrolase activity
Parent terms: is a hydrolase activity, hydrolyzing N-glycosyl compounds; is a catalytic activity, acting on a protein
